Organism: Homo sapiens
Source: Harmonizome dataset DisGeNET Gene-Disease Associations
Set type: disease
Association: gene-disease associations curated from genetic association studies
Measurement: genetic association by data aggregation from genome-wide association and other genetic association studies

Genes (25):
- ALB (albumin)
- ANXA2 (annexin A2)
- CAV1 (caveolin 1)
- CCL2 (C-C motif chemokine ligand 2)
- CDC42 (cell division cycle 42)
- CX3CL1 (C-X3-C motif chemokine ligand 1)
- CX3CR1 (C-X3-C motif chemokine receptor 1)
- CXCL12 (C-X-C motif chemokine ligand 12)
- CXCR2 (C-X-C motif chemokine receptor 2)
- EDN1 (endothelin 1)
- EDNRB (endothelin receptor type B)
- GBA1 (glucosylceramidase beta 1)
- GDF2 (growth differentiation factor 2)
- HMOX1 (heme oxygenase 1)
- MMP2 (matrix metallopeptidase 2)
- MMP9 (matrix metallopeptidase 9)
- NOS3 (nitric oxide synthase 3)
- PGF (placental growth factor)
- PTEN (phosphatase and tensin homolog)
- PTGS2 (prostaglandin-endoperoxide synthase 2)
- SERPINE1 (serpin family E member 1)
- SOD3 (superoxide dismutase 3)
- TEK (TEK receptor tyrosine kinase)
- TNF (tumor necrosis factor)
- VEGFA (vascular endothelial growth factor A)

Gene set: Hepatopulmonary Syndrome
Link: https://www.disgenet.org/browser/0/1/0/C0600452
